Organism: Sus scrofa
Source: Gene Ontology annotations
Aspect: molecular function
Evidence codes: IEA electronic annotation

Genes annotated directly (1):
- OGA (O-GlcNAcase): enables, IEA

GO term: [protein]-3-O-(N-acetyl-D-glucosaminyl)-L-serine/L-threonine O-N-acetyl-alpha-D-glucosaminase activity
Catalysis of the reaction: 3-O-(N-acetyl-beta-D-glucosaminyl)-L-seryl/L-threonyl-[protein] + H2O = L-seryl//L-threonyl-[protein] + N-acetyl-D-glucosamine.
Identifier: GO:0102571
Parent terms: is a hydrolase activity, hydrolyzing O-glycosyl compounds; is a catalytic activity, acting on a protein
